Organism: Homo sapiens
Source: Harmonizome dataset HMDB Metabolites of Enzymes
Set type: metabolite
Association: protein-metabolite associations by manual literature curation
Measurement: association by literature curation

Genes (34):
LIPG, SLC27A1, P4HB, LIPE, APOA4, PLB1, CPT1B, PNPLA3, APOC3, CPT1A, MGLL, MOGAT3, MOGAT2, DGAT2, PNLIP, APOB, LIPF, APOA5, MOGAT1, LIPA, CEL, CES1, MTTP, DGAT1, PNLIPRP2,
CPT2, LPL, PNPLA4, CD36, CETP, APOE, PNLIPRP1, APOA1, LIPC

Gene list: TG(20:3n6/18:2(9Z,12Z)/20:5(5Z,8Z,11Z,14Z,17Z))
Link: http://www.hmdb.ca/metabolites/HMDB53841
